Curated Gene Ontology annotations of one organism
Evidence codes: ISS sequence or structural similarity

mitochondrial inner membrane (cellular component, GO:0005743)
- MT-CYB (Cytochrome b): located in, ISS

sarcoplasm (cellular component, GO:0016528)
- MB (Myoglobin): located in, ISS

removal of superoxide radicals (biological process, GO:0019430)
- MB: involved in, ISS

nitrite reductase activity (molecular function, GO:0098809)
- MB: enables, ISS

oxygen carrier activity (molecular function, GO:0005344)
- MB: enables, ISS

peroxidase activity (molecular function, GO:0004601)
- MB: enables, ISS

Organism: Uria lomvia
